Gene set: TNFSF9
Species: Homo sapiens
Database: Harmonizome dataset Guide to Pharmacology Protein Ligands of Receptors
Description: tumor necrosis factor (ligand) superfamily, member 9. The protein encoded by this gene is a cytokine that belongs to the tumor necrosis factor (TNF) ligand family. This transmembrane cytokine is a bidirectional signal transducer that acts as a ligand for TNFRSF9/4-1BB, which is a costimulatory receptor molecule in T lymphocytes. This cytokine and its receptor are involved in the antigen presentation process and in the generation of cytotoxic T cells. The receptor TNFRSF9/4-1BB is absent from resting T lymphocytes but rapidly expressed upon antigenic stimulation. The ligand encoded by this gene, TNFSF9/4-1BBL, has been shown to reactivate anergic T lymphocytes in addition to promoting T lymphocyte proliferation. This cytokine has also been shown to be required for the optimal CD8 responses in CD8 T cells. This cytokine is expressed in carcinoma cell lines, and is thought to be involved in T cell-tumor cell interaction.[provided by RefSeq, Oct 2008] (NCBI Entrez Gene Database, 8744)
Link: http://www.guidetopharmacology.org/GRAC/LigandDisplayForward?ligandId=8744
Set type: ligand (protein)
Association: receptor-ligand (protein) associations by expert curation
Measurement: association by literature curation

Genes (1):
- TNFRSF9 (TNF receptor superfamily member 9)
